# Zur iModulon

Organism: Vibrio natriegens ATCC 14048
Source: iModulonDB, dataset precise104
Method: independent component analysis of an RNA expression compendium
Expression variance explained: 1.92%

Member genes:
- PN96_RS02235: type B 50S ribosomal protein L31 [Translation, ribosomal structure and biogenesis]
- ykgO (PN96_RS02240): type B 50S ribosomal protein L36 [Translation, ribosomal structure and biogenesis]
- PN96_RS02245: AbgT family transporter [Coenzyme transport and metabolism]
- ribA (PN96_RS04140): GTP cyclohydrolase II [Nucleotide transport and metabolism]
- znuA (PN96_RS09365): zinc ABC transporter substrate-binding protein ZnuA [Inorganic ion transport and metabolism]
- znuC (PN96_RS09370): zinc ABC transporter ATP-binding protein ZnuC [Inorganic ion transport and metabolism]
- znuB (PN96_RS09375): zinc ABC transporter permease subunit ZnuB [Inorganic ion transport and metabolism]
- PN96_RS11945: DUF2607 family protein
- PN96_RS11950: DUF2796 domain-containing protein [Inorganic ion transport and metabolism]
- PN96_RS11955: ABC transporter ATP-binding protein [Defense mechanisms]
- PN96_RS11960: ABC transporter permease [Defense mechanisms]
- PN96_RS11965: DUF3299 domain-containing protein [Function unknown]
- PN96_RS19085: hypothetical protein
- PN96_RS24055: DUF2607 family protein
- PN96_RS20330: ABC transporter substrate-binding protein [Amino acid transport and metabolism]
- PN96_RS20335: ABC transporter permease [Inorganic ion transport and metabolism]
- PN96_RS20340: ABC transporter permease [Inorganic ion transport and metabolism]
- PN96_RS20345: ATP-binding cassette domain-containing protein [Inorganic ion transport and metabolism]

Regulator: Zur
Function: Zinc homeostasis
Category: Element homeostasis
Overlap with the known regulon: precision 56%, recall 100%
